# death-inducing signaling complex assembly

Organism: Bos taurus
Source: Gene Ontology annotations
Aspect: biological process
Evidence codes: IEA electronic annotation

A process of protein complex assembly in which the arrangement and bonding together of the set of components that form the protein complex is mediated by a death domain (DD) interaction, as part of the extrinsic apoptotic signaling pathway.

Genes annotated directly (1):
- FADD (Fas associated via death domain): involved in, IEA

Identifier: GO:0071550
Synonyms: DD-mediated complex assembly; death domain-mediated complex assembly; death domain-mediated complex assembly involved in extrinsic apoptotic pathway; death-inducing signaling complex formation; death-inducing signalling complex assembly; DISC assembly
Parent terms: is a protein-containing complex assembly; part of extrinsic apoptotic signaling pathway
